# Quorum sensing iModulon

Organism: Pseudomonas aeruginosa PAO1
Source: iModulonDB, dataset precise411
Method: independent component analysis of an RNA expression compendium
Expression variance explained: 1.00%

Member genes:
- PA0122: hypothetical protein [Function unknown]
- cbpD (PA0852): chitin-binding protein CbpD [Function unknown]
- rhlC (PA1130): rhamnosyltransferase [Function unknown]
- PA1131: major facilitator superfamily transporter [Amino acid transport and metabolism]
- rsaL (PA1431): regulatory protein RsaL [Transcription]
- PA1869: acyl carrier protein [Lipid transport and metabolism]
- lasA (PA1871): protease LasA [Cell wall/membrane/envelope biogenesis]
- phzA2 (PA1899): phenazine biosynthesis protein PhzA [Function unknown]
- phzB2 (PA1900): phenazine biosynthesis protein PhzB [Function unknown]
- PA2030: hypothetical protein
- PA2066: hypothetical protein [Function unknown]
- PA2067: hydrolase [Function unknown]
- PA2068: major facilitator superfamily transporter [Amino acid transport and metabolism]
- PA2069: carbamoyl transferase [Post-translational modification, protein turnover,and chaperones]
- PA2161: hypothetical protein [Function unknown]
- chiC (PA2300): chitinase [Carbohydrate transport and metabolism]
- PA2565: hypothetical protein [Function unknown]
- PA2566: hypothetical protein [Function unknown]
- lecB (PA3361): fucose-binding lectin PA-IIL [Function unknown]
- rhlB (PA3478): rhamnosyltransferase subunit B [Energy production and conversion]
- rhlA (PA3479): rhamnosyltransferase subunit A [Lipid transport and metabolism]
- PA3520: hypothetical protein [Inorganic ion transport and metabolism]
- PA3734: hypothetical protein [Amino acid transport and metabolism]
- PA4078: nonribosomal peptide synthetase [Secondary metabolites biosynthesis, transport, and catabolism]
- PA4141: hypothetical protein
- PA4142: secretion protein [Cell wall/membrane/envelope biogenesis]
- PA4143: toxin transporter [Defense mechanisms]
- PA4144: hypothetical protein [Cell wall/membrane/envelope biogenesis]

Function: Quorum sensing
Category: Quorum Sensing
